GO term: tRNA (guanine(7)-N2)-methyltransferase activity
Species: Macaca mulatta
Database: Gene Ontology annotations
Description: Catalysis of the reaction: guanosine(7) in tRNA + S-adenosyl-L-methionine = H+ + N(2)-methylguanosine(7) in tRNA + S-adenosyl-L-homocysteine.
Identifier: GO:0160118
Parent terms: is a N-methyltransferase activity; is a tRNA (guanine) methyltransferase activity
Aspect: molecular function
Evidence codes: IEA electronic annotation

Genes annotated directly (1):
- THUMPD3 (THUMP domain containing 3): enables, IEA
